# coenzyme A transmembrane transporter activity (GO:0015228)

Organism: Homo sapiens
Source: miEAA, GO Annotations indirect mature

microRNAs (91):
- hsa-miR-1224-3p
- hsa-miR-1228-3p
- hsa-miR-124-3p
- hsa-miR-1260a
- hsa-miR-1260b
- hsa-miR-1285-3p
- hsa-miR-1289
- hsa-miR-129-5p
- hsa-miR-1304-3p
- hsa-miR-143-3p
- hsa-miR-196a-5p
- hsa-miR-2276-5p
- hsa-miR-2681-3p
- hsa-miR-29a-5p
- hsa-miR-3149
- hsa-miR-3187-5p
- hsa-miR-3194-3p
- hsa-miR-3198
- hsa-miR-32-5p
- hsa-miR-3663-5p
- hsa-miR-3689d
- hsa-miR-375-3p
- hsa-miR-377-5p
- hsa-miR-411-5p
- hsa-miR-4258
- hsa-miR-4294
- hsa-miR-4309
- hsa-miR-431-5p
- hsa-miR-4423-5p
- hsa-miR-4433a-3p
- hsa-miR-4433b-5p
- hsa-miR-4469
- hsa-miR-4496
- hsa-miR-4524a-3p
- hsa-miR-4534
- hsa-miR-455-3p
- hsa-miR-4707-3p
- hsa-miR-4708-5p
- hsa-miR-4768-3p
- hsa-miR-4770
- hsa-miR-4781-3p
- hsa-miR-4793-3p
- hsa-miR-488-3p
- hsa-miR-508-5p
- hsa-miR-510-3p
- hsa-miR-5189-5p
- hsa-miR-526b-5p
- hsa-miR-532-3p
- hsa-miR-551b-5p
- hsa-miR-5684
- hsa-miR-5691
- hsa-miR-6086
- hsa-miR-6088
- hsa-miR-612
- hsa-miR-6131
- hsa-miR-6134
- hsa-miR-642a-5p
- hsa-miR-6499-3p
- hsa-miR-6501-5p
- hsa-miR-6511a-3p
- hsa-miR-6511b-3p
- hsa-miR-6512-3p
- hsa-miR-6514-5p
- hsa-miR-6516-5p
- hsa-miR-661
- hsa-miR-665
- hsa-miR-6720-5p
- hsa-miR-6750-3p
- hsa-miR-6805-3p
- hsa-miR-6832-5p
- hsa-miR-6840-3p
- hsa-miR-6843-3p
- hsa-miR-6848-3p
- hsa-miR-6849-3p
- hsa-miR-6851-5p
- hsa-miR-6860
- hsa-miR-6872-3p
- hsa-miR-6880-5p
- hsa-miR-6892-3p
- hsa-miR-744-3p
- hsa-miR-766-3p
- hsa-miR-766-5p
- hsa-miR-7703
- hsa-miR-7847-3p
- hsa-miR-8055
- hsa-miR-8082
- hsa-miR-924
- hsa-miR-92a-3p
- hsa-miR-92b-3p
- hsa-miR-939-3p
- hsa-miR-96-3p
